Organism: Homo sapiens
Source: Rat Genome Database disease ontology annotations
Evidence codes: IAGP association of genotype and phenotype; ISS sequence or structural similarity

Genes annotated directly (5):
- PKD1 (polycystin 1, transient receptor potential channel interacting): IAGP from ClinVar PMID:25741868
- SHOC2 (SHOC2 leucine rich repeat scaffold protein): IAGP from ClinVar PMID:12110947
- PKHD1 (PKHD1 ciliary IPT domain containing fibrocystin/polyductin): IAGP from ClinVar; IAGP from OMIM; IAGP from ClinVar PMID:11898128; 28 more
- POT1 (protection of telomeres 1): IAGP from ClinVar PMID:25741868
- DYNC2H1 (dynein cytoplasmic 2 heavy chain 1): IAGP from ClinVar PMID:16199547

Disease: polycystic kidney disease 4
A autosomal recessive polycystic kidney disease that has material basis in mutation in the PKD4 gene.
Identifier: DOID:0080212
Synonyms: infantile polycystic kidney disease, type 1; infantile polycystic kidney disease, type I; PKD4; PKHD1; polycystic kidney and hepatic disease 1; polycystic kidney and hepatic disease 1 (autosomal recessive)
Parent terms: is a autosomal recessive polycystic kidney disease
